GO term: short-chain fatty acid biosynthetic process
Species: Bos taurus
Database: Gene Ontology annotations
Description: The chemical reactions and pathways resulting in the formation of a short-chain fatty acid. A short-chain fatty acid has an aliphatic tail containing fewer than 6 carbons.
Identifier: GO:0051790
Synonyms: short chain fatty acid biosynthesis; short chain fatty acid biosynthetic process; short-chain fatty acid anabolism; short-chain fatty acid biosynthesis; short-chain fatty acid formation; short-chain fatty acid synthesis
Parent terms: is a fatty acid biosynthetic process; is a short-chain fatty acid metabolic process
Aspect: biological process
Evidence codes: IEA electronic annotation

Genes annotated directly (1):
- OXSM (3-oxoacyl-ACP synthase, mitochondrial): involved in, IEA
